GO term: protein localization to M-band
Species: Mus musculus
Database: Gene Ontology annotations
Description: Any process in which a protein is transported to, and/or maintained in, the M band. The M band is the midline of aligned thick filaments in a sarcomere.
Identifier: GO:0036309
Synonyms: cellular protein localization to M-band; protein localization to M disc; protein localization to mesophragma
Parent terms: is a protein localization to organelle
Aspect: biological process
Evidence codes: IMP mutant phenotype

Genes annotated directly (1):
- Ank2 (ankyrin 2, brain): involved in, IMP (has input Sptbn1; occurs in cardiac muscle tissue) PMID:15262991; IMP (occurs in cardiac muscle tissue; has input Ppp2r5a) PMID:18782775
